microRNA set: P02729 Ascorbate degradation
Species: Homo sapiens
Database: miEAA, miRWalk Pathways mature

microRNAs (2):
hsa-miR-142-3p, hsa-miR-1260b
